Organism: Homo sapiens
Source: Gene Ontology annotations
Aspect: biological process
Evidence codes: IEA electronic annotation; IMP mutant phenotype

Genes annotated directly (3):
- DCK (deoxycytidine kinase): involved in, IEA
- ADK (adenosine kinase): involved in, IEA
- ADA (adenosine deaminase): involved in, IMP PMID:9361033

Further genes annotated to more specific terms (17):
NMNAT3, AMPD1, NAPRT, DGUOK, HPRT1, AMPD3, APRT, SLC22A13, ADSS1, NMNAT1, AMPD2, NAMPT, NADSYN1, NMNAT2, ADSL, NMRK2, PNP

GO term: purine nucleotide salvage
Any process which produces a purine nucleotide from derivatives of it, without de novo synthesis.
Identifier: GO:0032261
Parent terms: is a purine nucleotide biosynthetic process; is a purine-containing compound salvage; is a nucleotide salvage
Child terms with annotated genes: NAD+ biosynthetic process via the salvage pathway (9); purine ribonucleotide salvage (9); purine deoxyribonucleotide salvage (1)
